Organism: Drosophila melanogaster
Source: FlyBase phenotype annotations (phenotypic class, or the anatomical structure affected)

Genes whose perturbation gives this phenotype (1):
- mbt (mushroom bodies tiny): mbt<P1> (wandering third instar larval stage) PMID:30885947

Phenotype: photoreceptor R5 precursor cell
Immature neuron of the eye disc that will develop into a photoreceptor cell R5 of the adult eye. It forms during the first mitotic wave and is part of the ommatidial precursor cluster from the early stage.
Identifier: FBbt:00048007
Parent terms: is a eye photoreceptor precursor cell
